# ZNF772 (zinc finger protein 772)

Organism: Homo sapiens
Source: ChEA3 tissue library, hematopoietic
Content: genes co-expressed with the factor in samples of this tissue

Co-expressed genes (300):
LCE2A, ELOBP1, RP11-80H5.5, CRIP1P4, CH17-472G23.1, BFSP1, NPEPPS, KIAA0232, RP4-560B9.4, RPL12P48, UAP1, KBTBD2, NUPR2, SKIL, S1PR1, FSHR, GLULP4, RP11-200A13.2, PPP1R3B, ZNF160, RPL37P15, GS1-257G1.1, QRICH1, TIPARP, ANKRD37,
TPM3P4, HNRNPA1P58, RPL32P33, WI2-1896O14.1, RANBP9, TGIF2, SETP9, RPL23AP77, TMEM260, RP5-1057J7.1, RP11-454H13.1, USP39, FAM163A, VDAC1P6, TERF1P4, GAPDHP67, C18orf54, AC005534.6, SLU7, RAPGEFL1, AC097713.5, AC005795.1, CENPCP1, GALNT10, DCUN1D4,
FAM181B, DNAAF10, OR9Q1, ENAM, HNRNPA1P64, IQCB1, HSPE1P5, PGAM1P6, RP11-104D3.2, PPBPP2, RAB33B, FTSJ1, VENTXP4, PIGF, TUNAR, RP13-104F24.3, CD109, RGS17, ARFGEF1, ANXA13, TEKT4P2, FBXO36P1, GYG1P1, FAM117B, HNRNPA1P29,
EEF1A1P8, TUBGCP4, EEF1A1P33, FSD1, TIMM23B, MED27, PSME4, SEC22B, DCUN1D1, HNRNPA1P11, KLHL30, IFIT3, ANXA2P1, AC012358.4, ZNF410, PIGR, KIAA1614, CDON, AC145212.1, IMPG2, ZNF833P, DUSP12, CATSPERB, CASP4, CHRAC1,
PMF1, SRFBP1, ZNF506, RP11-58E21.1, RP11-54D18.4, PEAR1, RPL10AP3, LDHAP7, UBE2E3, CTB-50L17.14, RP11-462B18.1, SELENOM, PRMT2, CMB9-22P13.1, EEF1A1P11, RP11-793H13.10, RPL31P58, C4BPA, EML1, SYDE2, HSPA2, KLRG1, RPL7P51, PPP2R5C, SPTY2D1,
GRAMD4P3, SESN3, XPA, CNIH3, ERN2, EEF1A1P24, NOS2P3, TBC1D24, SMIM19, NSUN2, RP11-462L8.2, SLC16A5, RP11-648O15.1, CAAP1, SPDYA, RPL7AP30, GSG1, LRRC3, EEF1A1P19, DNALI1, RPL7AP73, RP11-480N24.4, RP11-730A19.5, RPL23AP89, CRIM1,
ZFPL1, RAB36, DECR2, PCMTD1, C1orf141, MYADML, EEF1A1P4, ANKRD33B, SETSIP, WDR31, ENOX1, IGHVII-28-2, SCIN, TBP, MTND1P9, EEF1A1P9, GOLGA3, ZNF782, TINAGL1, TMEM126B, PTMAP5, RP11-760D2.12, ZBP1, KCNN3, SGMS2,
VDAC1P1, LDLRAD1, RP11-288E14.2, ZNF157, MARCKSL1P2, LDHAL6CP, COMMD3-BMI1, RP11-170L3.4, MKRN3, RP11-428J1.2, PAM16, RP11-553P9.1, NUAK1, ALOX12B, NUDT19, HNRNPA1P67, RP11-665C16.9, ARHGEF4, CEACAM5, PIGX, SULT1C4, PRELP, VWFP1, PARG, MARF1,
TPM3, EEF1A1P13, GLB1L2, ANKRD30B, PGBD5, RP11-229M1.2, HERC2P8, CA5A, CBX5, RPL23AP37, HERC2P5, RP11-40H20.5, YWHAZP3, LRRC74B, SLC19A4P, ARK2C, PTGIR, RP11-465N4.2, MAP3K12, P2RX5-TAX1BP3, PPP1CB, AC004076.7, EEF1A1P6, FABP7, SPC25,
PRR27, ZNF887P, CA14, RP11-48B3.2, MYO15A, ZNF169, SIAH1, RAP2B, CTD-2192J16.15, TULP4, MTCO2P19, FTLP6, CHRNA7, PSMC1P1, ANKRD40, PER2, RPL7AP11, Z97634.3, RP11-496H15.2, UFSP2, SYP, RPL12P39, RP11-392O18.2, EEF1A1P7, CA6,
LARP4P, DSN1, TMEM169, CD46P1, PFN1P1, RBBP9, COXFA4P2, ZIK1P1, UBBP3, GAPDHP71, RGS22, ID2, RPL7P9, SLC30A2, RPL7P6, RPP30, TNNT2, ERI3, ERN1, CH17-223I5.1, RPL7P44, AC079250.1, TOR1AIP2, RP11-75L1.2, GTF2IRD1,
ECD, CDC73, FUT2, TRPV3, CPEB4, ZMAT5, JHY, RP11-354K4.1, TM2D2, SH2D3A, NADK2, CAMK2B, AC010900.2, PSPN, RTN2, TRIM33, RP11-214N15.5, STX4, RP11-355O1.7, CTR9, FARP1, CCDC120, HNRNPA1L3, RP11-804M7.1, EEF1A1P12
